BHLHA15
Homo sapiens, miEAA, miRTarBase mature

microRNAs (14):
hsa-miR-1270 hsa-miR-185-5p hsa-miR-1915-5p hsa-miR-4306 hsa-miR-4531 hsa-miR-4644 hsa-miR-4731-5p hsa-miR-502-5p hsa-miR-5192 hsa-miR-5589-5p hsa-miR-615-5p hsa-miR-620 hsa-miR-6732-5p hsa-miR-6841-3p
